Set: Proteasome regulatory particle
Species: Homo sapiens
Database: Harmonizome dataset COMPARTMENTS Text-mining Protein Localization Evidence Scores 2025
Description: A multisubunit complex, which caps one or both ends of the proteasome core complex. This complex recognizes and unfolds ubiquitinated proteins, and translocates them to the proteasome core complex. (Gene Ontology, GO_0005838)
Link: http://amigo.geneontology.org/amigo/term/GO:0005838
Set type: cellular component
Association: protein-cellular component associations from automated text-mining of biomedical literature
Measurement: association by text-mining

Genes (1000):
ADRM1, PSMD14, PSMD4, UCHL5, USP14, PSMD11, PSMD8, PSMD3, PSMD12, PSMC4, PSME4, PSMD7, CTRL, ZUP1, PSMD13, PSMD6, PAAF1, ECPAS, PSMB10, PSMD2, POMP, PSMB8, PSME1, PSME3, PSMB9,
PSMD1, UBQLN1, DNAH8, PSMB5, DDI1, PSMF1, UBQLN2, PSMD9, PSMC1, VCP, PSMC6, PSME2, SEM1, COPS5, PSMB11, PSMC5, PSMB7, PSMA1, UBA1, PSMG4, PSMA5, UBE3A, PSMB6, PSMG2, PSMC3,
SLC13A4, PSMA8, PSMC2, NEDD8, PSMD10, RAD23A, UBE3C, PSMG3, PSMB1, USP7, PSMA4, PSMA3, UBE2S, UCHL3, PSMB4, USP5, ZFAND2A, NPLOC4, UFD1, TP53, CTRB2, RAD23B, PSMB3, CTRB1, UBD,
HSP90AB1, HSP90AA1, HSPA4, DDI2, UBLCP1, STUB1, UBE2D2, SKP1, NFE2L1, STAMBP, PSMA2, ATXN3, STAMBPL1, NEDD4L, UBA6, CUL1, ATXN3L, USP9X, UBE2K, USP2, NFRKB, UBE4B, PSMG1, ZFAND5, CDC34,
MDM2, DYRK2, UBR1, PSMD5, UCHL1, USP1, SESN1, UBE4A, USP22, UBQLN4, RBX1, SLC6A4, OTUB1, RPL11, CUL3, UBE2N, USP15, BRCC3, SLC25A21, HUWE1, FLII, CLPX, MYC, SNCA, ST13,
CNOT4, ZFAND2B, PSMA6, ATXN7, NGLY1, USP8, USP11, UBE2D1, DDB1, UBB, IFNG, BTRC, AMFR, UBE2W, THRB, MTOR, DNAJB1, USP13, NFKBIA, USP4, SQSTM1, UXT, AKT1, PLEK2, MARCHF6,
H2BC21, WDR48, PSMA7, NEDD4, MPND, PLEK, USP20, CRBN, CYLD, PSMB2, CCNL2, UBE2L3, USP37, GABARAPL1, HSPA8, SGTA, GABARAPL2, PRKN, TRIM63, SEC61A1, USP28, OTUB2, UBC, GAPDH, NBR1,
KEAP1, BAG1, USP24, USP47, FBXO32, H2AC19, HDAC6, ATG5, PMAIP1, H2AC20, ULK1, UBA7, AREG, COPS6, UBE2C, MCL1, BCL2, SLCO6A1, CTNNB1, MYSM1, SLC13A5, CASP3, XPC, ZRANB1, TNF,
GZMM, NUB1, TBX22, USP19, USP3, CAMK2A, USP12, LGALS4, H3C7, CUL4B, UBR2, UBQLNL, UBE2B, WWP1, BECN1, RNF31, EIF3F, H3-7, H3C13, H3-5, H3-4, ATG12, PRKCA, H3-3B, ATG7,
UBE2V1, PRKACB, UBQLN3, PRKACG, TARDBP, PARP1, BRCA1, SYVN1, POTEF, FOXO4, CLPP, USP44, CUL4A, ITCH, ENY2, HSPA5, TADA2B, UBA2, MAPT, NFKB1, FBXW7, HIF1A, BIRC2, NOB1, IKBKG,
SEL1L, ZNF569, NCOA3, ESR1, RNF4, UBE2A, XBP1, UBE2R2, ATXN7L3, INS, ZNF629, ZNF763, ZNF44, ZNF501, DERL1, TRAF6, ZNF436, RNF126, UBE2V2, CD8A, KAT2A, FBF1, RNF139, CLPB, YME1L1,
RNF168, KAT2B, BRCA2, EGFR, EIF3K, USP30, USP36, COPS8, COPS4, JUN, CLSTN1, PIK3CB, CCDC74B, CDC42EP3, PIK3CG, PXDN, RTP5, OTUD1, GET4, ABL1, PXDNL, PIK3CA, TCHP, UBL4A, UBE2M,
BAX, USP49, OTUD7B, ISG15, USP25, MINDY1, HSPBP1, PGK1, DHFR, TCP1, PTEN, ELOB, NFE2L3, OTULIN, SMURF1, STAT3, APP, RNF114, OTUD5, CCNB1, STIP1, IL6, USP26, GABARAP, ATXN7L2,
TGFB1, SUMO1, TAX1BP1, RNF8, USP46, USP48, TXN2, ATM, SIRT1, MAGI1, HDAC9, IKBKB, PLAA, CD4, ERN1, UNC50, PINK1, RNF5, UBR5, ANKZF1, NFE2L2, MDM4, IL1B, CDPF1, JOSD2,
CDK1, UBE2H, ATF6, SUPT20H, TBP, CKS1B, CALML6, CALCOCO2, CALML4, CHD7, CALML3, CALML5, UBR4, TRIM21, CYCS, CDK2, IGF1, CD300C, FOXM1, FAM120B, EIF2AK3, ATXN7L1, H4C7, CDKN1B, UIMC1,
UBE3B, CALM3, PHGDH, PRSS3, SP100, H2BC9, FAF2, CREB1, UBE2J1, H4C15, HECW1, CAND1, HSPD1, COPS7A, CCND1, RAD51, UBE2E1, CFTR, XIAP, USP17L2, CUL2, ATG3, CHUK, DCAF11, SOD1,
YOD1, USP18, TAB2, WWP2, FOLH1, UBA3, AKIRIN2, GSK3B, UBE2G1, CASP8, H2BC17, UBE2I, DET1, PRSS58, SGF29, UBA52, MAP3K5, HDAC1, RPS6KB1, H2BC12, BCL2L11, DIABLO, E2F1, RCHY1, BAG3,
UBE2O, CUL5, MAPK3, PDE4A, EP300, H2BC1, USP33, ZC3H12A, UBE2G2, H2BK1, OPTN, H2BW1, H2BW2, COPS2, H2BC12L, H2BC13, ZNF346, ELOC, H2BC18, RING1, H2BC14, H2BC26, RNF2, HMGCR, PARK7,
H2BC15, USP6, H2BC3, FOXO3, EIF3E, H2BC11, BCL2L1, INO80, TXNL1, NQO1, PTTG2, H2BC4, RAD18, YIPF1, CDKN2A, RIPK1, ISYNA1, HGS, H2BC5, LTN1, EPS15, HSPE1, EIF4A1, SNRK, SRC,
HDAC3, FBXO7, CTSA, DNAJB2, HSP90B1, USP39, EIF2S1, RPS27A, CDK4, OS9, CHEK1, CASP9, DAXX, VWF, IKZF3, DNAJC10, ANXA5, UBE2D3, GGT5, WDR20, ABRAXAS2, CANX, NFKB2, EIF2AK2, SIRT2,
EIF4A2, POU2F3, EIF3H, GRM5, RNF20, VCPIP1, UBE2E3, RIC3, SEC63, RMND5A, PTTG1, BRD4, MYH14, SUMO2, HMOX1, MARCHF5, IGF2R, FOXO1, TRAF3, IKZF1, EGF, FUS, USP42, DDB2, RPLP2,
RELA, NR3C1, DPH1, VHL, PRKDC, NAE1, DDIT3, TP53BP1, NKRF, USP32, TNFRSF10B, ERBB2, ANAPC10, DNAJA2, SHARPIN, PIK3C3, CTSS, FBXO2, SMAD3, SMURF2, TRIM54, PPARG, RELB, HSPH1, SMAD7,
BRAF, EEF2, METAP1, DCAF15, RB1CC1, ATG13, PRRT1, SUMO4, OGT, PCNA, BTAF1, EIF3C, GRIN2B, SPINK2, EZH2, BARD1, RBCK1, TNFAIP3, SENP8, BDNF, GET3, PKM, HAUS7, MAF, MAP1LC3B,
KCMF1, JOSD1, PRG2, ATXN1, CDC20, CD274, INSIG2, PIK3R4, NFE2, FBXW8, USP29, WDFY3, CLCF1, PAICS, TRIP12, IRS1, OTUD3, TOM1, HDAC2, MIDN, SCGB1D4, OTUD6B, HSPB8, INSIG1, CDC37,
OR1J4, COMMD3-BMI1, CBL, USP17L25, STAM2, EEF1A1, PEX6, CCNA2, CCNA1, TNFRSF1A, UHRF1, GGH, SENP3, REL, H1-0, EIF3L, CLPTM1, RANBP2, PSMC3IP, AHSA1, INSR, PIH1D1, PHF1, SMARCA4, JAK2,
NEMF, RNF41, WIPI1, TBL1X, RPS5, DDA1, HSPB1, URM1, RO60, UBAC2, FOS, LAP3, HLA-F, TADA2A, RNF181, RNF170, DIS3, IL10, HSPA6, LLGL1, SKIC2, SMCO3, PRNP, PRPF19, CHEK2,
ZNF879, PAX6, BIRC5, FBXO5, CDK5, ATF4, SIRT6, DHX58, TLR4, ARIH1, UFM1, SIAH1, TPP2, EEF1G, TADA3, POLR2A, ARIH2, HSPA1B, UBE2L5, ANAPC5, KLK11, ESS2, FKBP1A, PPARGC1A, INO80E,
MUL1, MYB, TTR, HSPB2, EIF3M, ANAPC11, GATA5, PHF20, PLK1, KAT5, BNIP3L, MFN1, HID1, UBE2E2, RPL27, EDEM3, UBE2Q2, AURKB, GCG, RHOD, RNF111, ATP8B3, CALR, ATG14, MSTN,
SERF1A, FBXL3, CSNK1A1, PDE5A, CCT3, PPP1CC, BABAM1, MAFF, TERF1, ATG16L1, USP27X, CREBBP, HSPB3, HTRA2, TRAT1, BNIP3, XRCC6, NGF, XPO1, CTSD, OR13J1, ARRB2, MCM3AP, PFDN2, CDKN3,
PEPD, PPARA, IL2, APOE, HDAC8, TXNIP, SUPT16H, TMEM129, UVRAG, RNF123, NHLRC1, SERPINA1, IL1A, TXNRD1, FIS1, DVL1, TAC4, ATG101, PNO1, EPC1, SMAD2, CDC23, PDIA6, WEE1, PTBP2,
NSFL1C, RIPK2, METAP2, ANKMY2, UBE2L6, SMAD4, BAG2, SOX2, TFEB, ZNF7, CAPZA3, AP3S2, STAT1, GRM2, ZNF236, SNRPA, LOC112694756, TRIM32, DDX3X, H2AZ1, CDK6, SOCS1, UBP1, ROPN1L, RTL10,
IPO9, UBE2T, TRIM11, CCL2, IDH1, RUVBL1, CNOT1, ERCC1, ALG13, DNAJB11, HERPUD1, ENO1, USP50, CDC6, DCAF16, GLRX2, TBK1, GRM4, TRIM17, CNOT2, ERLEC1, FZR1, CDC25C, IFNA1, ZPR1,
EDEM1, DEFB135, TOLLIP, SERPINI1, TBL3, CTSB, COPS9, RCC1, SESN2, VPS4A, AGXT, TYMS, BBOX1, BTK, GLB1, CFLAR, CXCL8, SLC5A7, MFN2, RNF216, EIF2AK4, MOGS, UBE2Z, UBAP2L, SRI,
PRKG1, DNMT1, FANCD2, CKB, MAP1B, ACKR1, RNF7, PRR33, MAPK7, GTF2B, TRIP13, ADCY10, ARRB1, RUVBL2, STAT5A, KRT38, HECW2, JAK1, GLP1R, EIF4E, OGA, BIRC3, SP4, STK11, IRF3,
CNOT9, ABCA1, NCOR1, RPN1, RPS6KB2, RARA, CTLA4, FBXO4, CRABP2, TSC2, FBXO40, CELF3, IDE, SFRP4, SPINT4, NRAS, JAG2, TH, DLGAP1, FMR1, C6orf89, P4HB, DLAT, TAB1, TNKS2,
GRIN2A, MKRN2, TAF5L, TAF10, SERPINA2, SNAI1, MLST8, HPGDS, GMPS, ZNF621, HSPA9, ASB15, MYCN, PJA1, RAB1A, CDC16, TRIM50, ADORA1, PUS1, EIF3B, GJD3, TGFBR1, CAMLG, CASP7, CYP3A4,
KLHL12, HBS1L, PDIA3, USP35, RABIF, FBXO38, PSEN1, TRIM25, NPTX1, TNKS, TALDO1, HCFC1, GLRX, ATF3, IGF1R, TRIM58, ACO1, ATG10, SNRPD2, FKBP5, TRIM23, GRM1, DNM1L, CKM, HNF1A,
MAP3K7, LSM6, PRDX1, BIRC7, DCUN1D1, GRM3, RPS6, TAF5, UBASH3B, UBE2F, AMBRA1, MEIS2, SUPT6H, DEPTOR, RNF11, GRID1, IFNB1, KCNH2, TERT, PFDN5, CRHR1, ERBB3, HERC3, NR0B1, UGGT1,
APAF1, FBXW11, VCAM1, SEC62, RPL7, OR4C13, CUL7, CKMT2, CKMT1B, CLSPN, TRAP1, BCLAF1, RPAP3, NOTCH1, CXCR4, ACE, TRRAP, VDAC1, H2AX, MAFG, CAPN2, SATL1, FBXO3, GRM7, SP3,
GNE, MORF4L1, DIAPH1, NSD2, ADA2, CDT1, CASR, SIAH2, RIC1, IL17F, CTAG2, ACVR1, SERPINE1, KDM4A, NPEPPS, NANOS3, SERPINH1, DNAJB8, GABPA, ADRB2, BLM, MAP1S, ZNF844, EGR1, RIGI
